Organism: Homo sapiens
Source: Probes & Drugs

Targets (6):
- LEF: biochemical pActivity 5.3
- KMT2A (lysine methyltransferase 2A): biochemical pActivity 4.55
- HSD17B10 (hydroxysteroid 17-beta dehydrogenase 10): biochemical pActivity 5.4
- PTPN11 (protein tyrosine phosphatase non-receptor type 11): biochemical pActivity 5.2
- MEN1 (menin 1): biochemical pActivity 4.55
- MAPT (microtubule associated protein tau): biochemical pActivity 4.95

Compound: PD233854
